Gene set: retina morphogenesis in camera-type eye
Species: Homo sapiens
Database: Harmonizome dataset GO Biological Process Annotations
Description: The process in which the anatomical structure of the retina is generated and organized. (Gene Ontology, GO_0060042)
Link: http://amigo.geneontology.org/amigo/term/GO:0060042
Set type: biological process
Association: gene-biological process associations from curated gene annotations
Measurement: association by literature curation

Genes (7):
LRP5 MAN2A1 NECTIN3 PROM1 PROX1 RPE65 SOX2
